microRNA set: GO0014049 positive regulation of glutamate secretion
Species: Rattus norvegicus
Database: miEAA, miRWalk GO mature

microRNAs (2):
rno-miR-124-3p, rno-miR-18a-5p
